# PREB (prolactin regulatory element binding)

Organism: Homo sapiens
Source: ChEA3 tissue library, breast
Content: genes co-expressed with the factor in samples of this tissue

Co-expressed genes (300):
SPR, STRA13, PRADC1, MRPS34, AAMP, HSD17B10, NUDT16L1, STUB1, ATRAID, CHCHD2, MRPL28, NDUFB10, STARD10, GTF3C2, PPM1G, MRPS18A, PPP1CA, SLC25A10, MSRB1, EIPR1, SLC25A39, POLD2, MCRS1, USP5, PRELID1,
SDF2L1, DPP3, ECHS1, ISOC2, COPE, FAM222A, HAX1, AIP, AP1M2, FAM241B, BLVRB, BCAP31, EIF2B4, TRAP1, CCT7, U2AF2, UBE2M, FASTKD4, NUDT8, NAA10, CDK2AP2, AUP1, DDX49, PSMC3, PYCR1,
TMEM147, DCTPP1, PAFAH1B3, BRMS1, G6PD, SNX17, YKT6, COA4, MRPL12, CCNQ, MRPS26, IRAK1, MRPL4, DNPEP, RPS2, SSR4, RPS2P5, AP1S1, SLC1A5, GPS1, RPS6KB2, TMEM141, NDUFB11, GMPPA, EMD,
LAGE3, GNB2, RPS5, CRB3, NHP2, EOLA1, CNOT11, TMEM214, ATG4D, RELL2, SDHAF1, PPP2R2C, TMEM177, FARSA, MTFP1, ANTKMT, NDUFA13, NAXE, EOLA2, PLAC1, NACC1, C11orf98, FADD, NTHL1, TSPAN17,
ATP6AP1, AURKAIP1, RPUSD1, C1orf122, PPP4C, COPG1, EDF1, LAPTM4B, GAPDH, FLYWCH2, GFER, TMEM205, YDJC, TARBP2, EZHIP, MPG, DNPH1, KRTCAP3, ZNHIT2, CASTOR1, CENPB, TMEM125, CH507-9B2.3, ARL6IP4, ENOPH1,
RPS10, SMARCB1, RUSC1, METTL26, RAB1B, AKR7A2, SMPD2, POP7, RAB24, OXLD1, UQCC4, BOLA2B, DGCR6L, YIF1A, DDX23, RRP36, TUFM, ARSH, PGAP6, CIAO1, PHB2, PFDN6, RPS19BP1, ALDOA, MLST8,
AKT1S1, ARFIP2, MLF2, AKT1, EIF4EBP1, CCDC22, DDX41, USP39, SLC25A1, AP1B1, NDUFB7, SRSF9, CENPO, TIGD3, PES1, TRIM28, MANEAL, PRCC, IMPDH1, AHCY, IPO4, DNAJA3, MRPS2, SLC5A6, ZNF511,
MRPL21, PRPF19, CORO1B, STX5, HMBS, RPL10, MYBL2, PGLYRP2, PRDX2, NOC2L, ARPC1A, ADRM1, MAZ, HS1BP3, SNRPA, SPDEF, PTPA, TSR3, PSMD4, ZDHHC12, SSNA1, ZFPL1, CDK5, APH1A, CYC1,
CCDC137, ZBTB45, NME2, INTS5, P4HB, UBQLN4, TOR3A, ZMYND19, FAM50A, WFS1, RCE1, CDC37, PSMC4, RHOXF1P3, COQ9, ACO2, FAM174C, MYG1, ARF5, TEX261, TMEM54, IL17RB, PUSL1, SLC39A1, GPI,
HNRNPAB, AIMP2, SPRYD3, MRPL41, PCBD1, TRIM26, COX8A, KLHDC3, CLPSL2, NR2F6, MCRIP2, XRCC6, TMEM52, UBE2QL1, PQBP1, SAMD1, SEC61A1, NDUFV1, PUF60, ACTR1B, DHPS, PAM16, RAB10, RBBP7, TRAF2,
AHSA1, RPLP0, UCK1, BANF1, GNG13, CBX8, MIF, ALYREF, B3GNT3, RITA1, PACSIN3, ATP6V1G1P2, RHBDD3, PTGES2, AIFM1, MCM7, TMED9, SEC13, PFKL, DEXI, APEH, DBNDD1, CCT3, TSTD1, SNRPD2,
GCAT, GET3, TMEM9, ATP5F1B, SYBU, PSMB5, NRBP1, TBL3, LTAP1, GIPC1, BUD23, STYXL1, ADISSP, ZNF768, DHRS13, ASCC2, PRSS29P, SLC29A2, IL17D, PYGO2, PGP, KCNK13, SULT2B1, TMEM187, TMED3
